# PD008022

Organism: Homo sapiens
Source: Probes & Drugs

Targets (5):
- MMP2 (matrix metallopeptidase 2): biochemical pActivity 5.54
- MMP9 (matrix metallopeptidase 9): biochemical pActivity 5.86
- MMP1 (matrix metallopeptidase 1): biochemical pActivity 5.11
- MMP13 (matrix metallopeptidase 13): biochemical pActivity 5.63
- MMP8 (matrix metallopeptidase 8): biochemical pActivity 6.05
